Chilabothrus angulifer: curated Gene Ontology annotations
Source: UniProt-GOA
Evidence codes: ISS sequence or structural similarity

mitochondrial inner membrane (cellular component, GO:0005743)
- MT-CYB (Cytochrome b): located in, ISS
